Organism: Homo sapiens
Source: TransmiR v3, ChIP-seq

Level 1: binding at a predicted promoter (304):
hsa-mir-195, hsa-mir-371b, hsa-mir-601, hsa-mir-5684, hsa-mir-3661, hsa-mir-29c, hsa-mir-4708, hsa-mir-4761, hsa-mir-9898, hsa-mir-3917, hsa-mir-4537, hsa-mir-639, hsa-mir-3134, hsa-mir-2467, hsa-mir-4303, hsa-mir-100, hsa-mir-4804, hsa-mir-12119, hsa-mir-1303, hsa-mir-10397, hsa-mir-1249, hsa-mir-4767, hsa-mir-6724-1, hsa-mir-6770-2, hsa-mir-3150b,
hsa-mir-4440, hsa-mir-548f-3, hsa-mir-4509-1, hsa-mir-1245a, hsa-mir-5692c-2, hsa-mir-5191, hsa-mir-9-1, hsa-mir-4280, hsa-mir-451b, hsa-mir-3927, hsa-mir-3137, hsa-mir-4678, hsa-mir-4499, hsa-mir-5787, hsa-mir-4676, hsa-mir-6774, hsa-mir-6883, hsa-mir-1231, hsa-mir-939, hsa-mir-4509-3, hsa-mir-3178, hsa-mir-759, hsa-mir-4457, hsa-mir-3117, hsa-mir-4426,
hsa-mir-11401, hsa-mir-422a, hsa-mir-3663, hsa-mir-4437, hsa-mir-4754, hsa-mir-181d, hsa-mir-1258, hsa-mir-6773, hsa-mir-1302-3, hsa-let-7d, hsa-mir-8058, hsa-mir-107, hsa-mir-4667, hsa-mir-12136, hsa-mir-653, hsa-mir-4463, hsa-mir-4538, hsa-mir-615, hsa-mir-340, hsa-mir-4518, hsa-mir-3678, hsa-mir-6069, hsa-mir-1302-9, hsa-mir-6871, hsa-mir-6772,
hsa-mir-4640, hsa-mir-6852, hsa-mir-6082, hsa-mir-4464, hsa-mir-4645, hsa-mir-10401, hsa-mir-6077, hsa-mir-6511a-2, hsa-mir-7150, hsa-mir-548s, hsa-mir-6132, hsa-mir-1206, hsa-mir-3648-1, hsa-mir-3182, hsa-mir-6726, hsa-mir-4632, hsa-mir-1302-10, hsa-mir-6853, hsa-mir-4658, hsa-mir-8075, hsa-mir-3975, hsa-mir-6081, hsa-mir-99a, hsa-mir-651, hsa-mir-661,
hsa-mir-8084, hsa-mir-5188, hsa-mir-1267, hsa-mir-550b-1, hsa-mir-10396b, hsa-mir-6863, hsa-mir-486-1, hsa-mir-6131, hsa-mir-3681, hsa-let-7c, hsa-mir-3191, hsa-mir-4317, hsa-mir-4488, hsa-mir-6724-2, hsa-mir-4659b, hsa-mir-339, hsa-mir-6753, hsa-mir-6771, hsa-mir-29b-2, hsa-mir-31, hsa-mir-26a-1, hsa-mir-1207, hsa-mir-181c, hsa-mir-492, hsa-mir-3913-2,
hsa-mir-6785, hsa-mir-4757, hsa-mir-3145, hsa-mir-16-1, hsa-mir-3691, hsa-mir-4638, hsa-let-7a-1, hsa-mir-504, hsa-mir-7112, hsa-mir-4660, hsa-mir-27b, hsa-mir-4665, hsa-mir-3138, hsa-mir-33b, hsa-mir-6721, hsa-mir-603, hsa-mir-3619, hsa-mir-619, hsa-mir-147a, hsa-mir-548w, hsa-mir-6745, hsa-mir-10394, hsa-mir-6858, hsa-mir-4672, hsa-mir-548a-2,
hsa-mir-6767, hsa-mir-10399, hsa-mir-7976, hsa-mir-3155a, hsa-mir-8089, hsa-mir-1843, hsa-mir-12113, hsa-mir-5584, hsa-mir-5087, hsa-mir-4745, hsa-mir-3188, hsa-mir-632, hsa-mir-129-2, hsa-mir-4263, hsa-mir-6731, hsa-mir-6124, hsa-mir-3938, hsa-mir-3199-1, hsa-mir-597, hsa-mir-23b, hsa-mir-7977, hsa-mir-4503, hsa-mir-6777, hsa-mir-6872, hsa-mir-1234,
hsa-mir-489, hsa-mir-1271, hsa-mir-28, hsa-mir-3150a, hsa-mir-10392, hsa-mir-3124, hsa-mir-4425, hsa-mir-6849, hsa-mir-7845, hsa-mir-5698, hsa-mir-10526, hsa-mir-5696, hsa-mir-6732, hsa-mir-3918, hsa-mir-3202-1, hsa-mir-4492, hsa-mir-3613, hsa-mir-3680-2, hsa-mir-6073, hsa-mir-6796, hsa-mir-4493, hsa-mir-4802, hsa-mir-497, hsa-mir-1538, hsa-mir-3180-3,
hsa-mir-4507, hsa-mir-4793, hsa-mir-6822, hsa-mir-885, hsa-mir-1225, hsa-mir-7844, hsa-mir-3159, hsa-mir-4712, hsa-mir-3913-1, hsa-mir-197, hsa-mir-3183, hsa-mir-3606, hsa-mir-153-1, hsa-mir-24-2, hsa-mir-6724-3, hsa-mir-5004, hsa-mir-8076, hsa-mir-6859-1, hsa-mir-3180-5, hsa-mir-9-3, hsa-mir-6754, hsa-mir-1205, hsa-mir-576, hsa-mir-4509-2, hsa-mir-6724-4,
hsa-mir-4694, hsa-let-7a-3, hsa-mir-4773-1, hsa-mir-4716, hsa-mir-3184, hsa-mir-4733, hsa-mir-4256, hsa-mir-23a, hsa-mir-3131, hsa-mir-5693, hsa-mir-4522, hsa-mir-4539, hsa-mir-10393, hsa-mir-3143, hsa-mir-4439, hsa-mir-3679, hsa-mir-15a, hsa-mir-4698, hsa-mir-6848, hsa-mir-4441, hsa-mir-4477b, hsa-mir-6827, hsa-let-7f-1, hsa-mir-27a, hsa-mir-6882,
hsa-mir-3675, hsa-mir-649, hsa-mir-4530, hsa-mir-5196, hsa-mir-335, hsa-let-7a-2, hsa-mir-629, hsa-mir-6505, hsa-mir-1302-5, hsa-mir-6859-2, hsa-mir-6746, hsa-mir-658, hsa-mir-621, hsa-mir-6775, hsa-mir-3180-2, hsa-mir-125b-2, hsa-mir-103a-1, hsa-mir-219a-1, hsa-mir-3193, hsa-mir-4669, hsa-mir-6529, hsa-mir-8072, hsa-mir-4265, hsa-mir-24-1, hsa-mir-564,
hsa-mir-3921, hsa-mir-7973-1, hsa-mir-1302-2, hsa-mir-5003, hsa-mir-6825, hsa-mir-101-2, hsa-mir-125b-1, hsa-mir-4746, hsa-mir-6129, hsa-let-7b, hsa-mir-1302-11, hsa-mir-5093, hsa-mir-7846, hsa-mir-670, hsa-mir-4999, hsa-mir-1204, hsa-mir-4741, hsa-mir-563, hsa-mir-6839, hsa-mir-3660, hsa-mir-548v, hsa-mir-1284, hsa-mir-1296, hsa-mir-760, hsa-mir-4763,
hsa-mir-548h-2, hsa-mir-6744, hsa-mir-12130, hsa-mir-4655

Level 2: binding at a promoter supported by high-throughput data (301):
hsa-let-7f-2 hsa-let-7g hsa-let-7i hsa-mir-106b hsa-mir-1178 hsa-mir-1179 hsa-mir-1180 hsa-mir-1181 hsa-mir-1183 hsa-mir-1227 hsa-mir-1228 hsa-mir-1236 hsa-mir-1244-1 hsa-mir-1248 hsa-mir-1253 hsa-mir-1255a hsa-mir-1255b-2 hsa-mir-1278 hsa-mir-1285-1 hsa-mir-1287 hsa-mir-1288 hsa-mir-1289-1 hsa-mir-1291 hsa-mir-1304 hsa-mir-1306
hsa-mir-1307 hsa-mir-1322 hsa-mir-141 hsa-mir-148b hsa-mir-151a hsa-mir-1539 hsa-mir-1908 hsa-mir-191 hsa-mir-1914 hsa-mir-192 hsa-mir-194-1 hsa-mir-194-2 hsa-mir-200a hsa-mir-200b hsa-mir-200c hsa-mir-21 hsa-mir-2116 hsa-mir-215 hsa-mir-2278 hsa-mir-2355 hsa-mir-25 hsa-mir-2909 hsa-mir-3064 hsa-mir-30b hsa-mir-30c-1
hsa-mir-30d hsa-mir-30e hsa-mir-3115 hsa-mir-3122 hsa-mir-3130-2 hsa-mir-3136 hsa-mir-3140 hsa-mir-3146 hsa-mir-3153 hsa-mir-3157 hsa-mir-3165 hsa-mir-3189 hsa-mir-3192 hsa-mir-3198-2 hsa-mir-3199-2 hsa-mir-32 hsa-mir-320a hsa-mir-33a hsa-mir-3607 hsa-mir-3610 hsa-mir-3614 hsa-mir-3618 hsa-mir-3620 hsa-mir-3651 hsa-mir-3652
hsa-mir-3654 hsa-mir-3655 hsa-mir-3656 hsa-mir-3662 hsa-mir-3666 hsa-mir-3667 hsa-mir-3677 hsa-mir-3680-1 hsa-mir-374a hsa-mir-374b hsa-mir-378d-2 hsa-mir-378j hsa-mir-3909 hsa-mir-3910-2 hsa-mir-3912 hsa-mir-3919 hsa-mir-421 hsa-mir-423 hsa-mir-425 hsa-mir-4258 hsa-mir-429 hsa-mir-4304 hsa-mir-4315-2 hsa-mir-4419a hsa-mir-4423
hsa-mir-4434 hsa-mir-4435-1 hsa-mir-4435-2 hsa-mir-4438 hsa-mir-4444-1 hsa-mir-4448 hsa-mir-4452 hsa-mir-4453 hsa-mir-4458 hsa-mir-4459 hsa-mir-4467 hsa-mir-4470 hsa-mir-4482 hsa-mir-4485 hsa-mir-4496 hsa-mir-4504 hsa-mir-4506 hsa-mir-4511 hsa-mir-4512 hsa-mir-4515 hsa-mir-4523 hsa-mir-4534 hsa-mir-4642 hsa-mir-4644 hsa-mir-4646
hsa-mir-4653 hsa-mir-4657 hsa-mir-4659a hsa-mir-4666a hsa-mir-4680 hsa-mir-4690 hsa-mir-4691 hsa-mir-4706 hsa-mir-4707 hsa-mir-4721 hsa-mir-4727 hsa-mir-4730 hsa-mir-4738 hsa-mir-4750 hsa-mir-4751 hsa-mir-4753 hsa-mir-4771-2 hsa-mir-4775 hsa-mir-4779 hsa-mir-4782 hsa-mir-4795 hsa-mir-4803 hsa-mir-499a hsa-mir-5000 hsa-mir-5001
hsa-mir-5009 hsa-mir-5010 hsa-mir-5047 hsa-mir-5088 hsa-mir-5089 hsa-mir-5090 hsa-mir-5091 hsa-mir-5094 hsa-mir-544b hsa-mir-545 hsa-mir-548at hsa-mir-548e hsa-mir-548l hsa-mir-548o-2 hsa-mir-548t hsa-mir-548u hsa-mir-550a-2 hsa-mir-554 hsa-mir-555 hsa-mir-558 hsa-mir-5581 hsa-mir-5585 hsa-mir-5695 hsa-mir-5706 hsa-mir-581
hsa-mir-583 hsa-mir-586 hsa-mir-588 hsa-mir-589 hsa-mir-591 hsa-mir-593 hsa-mir-598 hsa-mir-6079 hsa-mir-6084 hsa-mir-609 hsa-mir-612 hsa-mir-6125 hsa-mir-614 hsa-mir-616 hsa-mir-623 hsa-mir-625 hsa-mir-626 hsa-mir-627 hsa-mir-628 hsa-mir-630 hsa-mir-636 hsa-mir-641 hsa-mir-643 hsa-mir-647 hsa-mir-6501
hsa-mir-6508 hsa-mir-6511b-1 hsa-mir-6514 hsa-mir-6515 hsa-mir-6516 hsa-mir-659 hsa-mir-663a hsa-mir-664a hsa-mir-6719 hsa-mir-6723 hsa-mir-6728 hsa-mir-6729 hsa-mir-6733 hsa-mir-6737 hsa-mir-6739 hsa-mir-6743 hsa-mir-6747 hsa-mir-6748 hsa-mir-6751 hsa-mir-6752 hsa-mir-6755 hsa-mir-6758 hsa-mir-6759 hsa-mir-6766 hsa-mir-6770-3
hsa-mir-6780a hsa-mir-6780b hsa-mir-6781 hsa-mir-6783 hsa-mir-6784 hsa-mir-6789 hsa-mir-6790 hsa-mir-6797 hsa-mir-6801 hsa-mir-6802 hsa-mir-6803 hsa-mir-6804 hsa-mir-6805 hsa-mir-6806 hsa-mir-6807 hsa-mir-6812 hsa-mir-6816 hsa-mir-6817 hsa-mir-6820 hsa-mir-6823 hsa-mir-6826 hsa-mir-6831 hsa-mir-6832 hsa-mir-6833 hsa-mir-6837
hsa-mir-6840 hsa-mir-6843 hsa-mir-6844 hsa-mir-6850 hsa-mir-6851 hsa-mir-6856 hsa-mir-6857 hsa-mir-6859-3 hsa-mir-6861 hsa-mir-6862-1 hsa-mir-6862-2 hsa-mir-6866 hsa-mir-6868 hsa-mir-6869 hsa-mir-6875 hsa-mir-6878 hsa-mir-6879 hsa-mir-6884 hsa-mir-6885 hsa-mir-6886 hsa-mir-6887 hsa-mir-7-1 hsa-mir-7-2 hsa-mir-7-3 hsa-mir-7106
hsa-mir-7109 hsa-mir-7110 hsa-mir-7111 hsa-mir-7113 hsa-mir-7114 hsa-mir-761 hsa-mir-762 hsa-mir-769 hsa-mir-7847 hsa-mir-7856 hsa-mir-8055 hsa-mir-8066 hsa-mir-8077 hsa-mir-877 hsa-mir-93 hsa-mir-935 hsa-mir-937 hsa-mir-940 hsa-mir-941-1 hsa-mir-941-2 hsa-mir-941-3 hsa-mir-941-4 hsa-mir-941-5 hsa-mir-942 hsa-mir-943
hsa-mir-98

Transcription factor: ATF2 (activating transcription factor 2)
